Organism: Aspergillus nidulans FGSC A4
Source: Gene Ontology annotations
Aspect: molecular function
Evidence codes: IBA biological aspect of ancestor; IEA electronic annotation

Genes annotated directly (4):
- spt4 (transcription elongation factor SPT4): enables, IEA
- ANIA_06706 (uncharacterized protein): enables, IBA
- ANIA_03944 (DNA-directed DNA polymerase phi): enables, IBA
- ANIA_02278 (putative RSC complex subunit (Sth1)): enables, IEA

Further genes annotated to more specific terms (1):
- ANIA_04949 (transcription factor TFIIIC subunit TFC6)

GO term: rDNA binding
Binding to a DNA sequence encoding a ribosomal RNA.
Identifier: GO:0000182
Synonyms: ribosomal DNA binding
Parent terms: is a sequence-specific double-stranded DNA binding
Child terms with annotated genes: 5S rDNA binding (1)
